Organism: Homo sapiens
Source: DoRothEA, low-confidence levels D and E
Confidence scale: A (highest, curated) to E (lowest, predicted from motifs or co-expression)

Confidence E, negative mode of regulation (1):
- CDKN1A (cyclin dependent kinase inhibitor 1A)

Confidence E, positive mode of regulation (1198):
A4GALT, AARSD1, ABCD4, ABHD17A, ACADVL, ACAP3, ACAT1, ACD, ACIN1, ACSF3, ACSL3, ACTN1, ACTR1B, ACTR5, ACVR2B, ADAM8, ADAT3, ADCK1, ADGRG3, ADH5, ADPRS, AFDN, AFF1, AFMID, AGAP3,
AGAP6, AGER, AGO2, AGPAT4, AIP, AKAP17A, AKAP8L, AKT2, ALDH6A1, ALDH7A1, ALDH9A1, ALKAL2, ALKBH5, ALOX12B, AMPD2, ANAPC2, ANK1, ANKIB1, ANKLE2, ANKRD10, ANKRD13B, ANKRD13D, ANKS3, ANO7, AP1G2,
AP3D1, AP4M1, AP5Z1, APBA3, APOA2, ARAF, ARAP3, ARFGAP1, ARFIP2, ARFRP1, ARHGAP17, ARHGEF1, ARHGEF17, ARHGEF2, ARID1A, ARID3A, ARID5A, ARL6IP1, ARL6IP4, ARL6IP5, ARPC4, ARRDC1, ARSA, ASAH1, ASB6,
ASGR1, ASIC1, ASNS, ASPSCR1, ASXL1, ATAD3A, ATAD3B, ATF1, ATF4, ATG4B, ATG4D, ATN1, ATP13A1, ATP2B3, ATP5F1D, ATP6AP2, ATP8B2, ATPAF2, ATXN2, ATXN2L, ATXN7L2, AUP1, AXIN1, B3GAT1, B3GAT3,
B4GALT3, BACC1, BAG3, BAG6, BANP, BAP1, BAX, BAZ2B, BBIP1, BCAR1, BCAT1, BCL2L12, BDNF, BICRA, BIN1, BIN3, BMI1, BMP1, BNC1, BOP1, BRAF, BRD4, BRD9, BRF1, BRICD5,
BRMS1, BRWD1, BSG, BTBD2, BTG4, BUD23, C11orf86, C1orf159, C4orf36, C6orf136, C8orf82, CABIN1, CACHD1, CACNB3, CACTIN, CAMTA2, CAPN10, CAPN14, CAPN15, CAPZB, CARD19, CARS2, CASQ1, CBX3, CC2D1A,
CC2D1B, CCAR2, CCDC12, CCDC124, CCDC137, CCDC149, CCDC22, CCDC3, CCDC57, CCDC88B, CCDC9, CCHCR1, CCM2, CCNL2, CD164, CD200, CD276, CD2BP2, CD320, CDC34, CDC37, CDK10, CDK11A, CDK11B, CDK16,
CDK5RAP1, CDK5RAP3, CDK9, CDKN2B, CEACAM19, CECR2, CELF5, CEND1, CENPT, CEP131, CEP164, CERS4, CERS5, CFAP298, CFAP410, CHERP, CHFR, CHMP1A, CHMP4A, CHP1, CHRD, CHTF18, CIAO2B, CIAO3, CIMAP1B,
CIMIP5, CLASRP, CLCF1, CLCN6, CLCN7, CLEC16A, CLIP3, CLK3, CLSTN3, CMKLR2, CMTM3, CNOT3, CNTROB, COG7, COL11A2, COMMD4, COPS7B, CORO7, CPEB3, CPLX1, CPNE1, CPNE3, CPPED1, CPSF1, CPSF4,
CPZ, CREBRF, CREG1, CRELD2, CRLF2, CRTC2, CSAD, CSF1, CSNK1D, CSNK1E, CSNK1G2, CSNK2B, CST3, CTBP1, CTBP2, CTDNEP1, CTSB, CTTN, CTU2, CUL9, CWC25, CXXC1, CYTH1, CYTH2, DACH1,
DAPK3, DAXX, DAZAP1, DAZL, DCAF15, DDRGK1, DDX27, DDX39A, DDX39B, DDX41, DDX49, DDX50, DDX51, DDX56, DEDD, DEF8, DELE1, DENND1A, DENND4B, DGAT1, DGKA, DGKD, DGKQ, DGKZ, DHPS,
DHX30, DHX34, DLG4, DLGAP4, DLL1, DNAH17, DNAH2, DNAJC17, DNM2, DOCK6, DOHH, DOT1L, DPH1, DPH7, DPM2, DPP7, DPP9, DRG2, DTNBP1, DTX2, DUS1L, DUS3L, DUSP6, DVL1, DVL2,
DVL3, DXO, DYNLL2, E2F4, E4F1, EBAG9, EBF4, EBI3, EDC4, EDF1, EEF1D, EHBP1L1, EHMT1, EIF2B4, EIF2B5, EIF3G, ELL, ELOF1, ELP5, EME2, EML3, ENGASE, ENKD1, ENTPD6, ENTR1,
ENTREP3, EOLA2, EPC1, EPS15L1, ERBIN, ERCC1, ERLIN2, EVL, EXD3, F7, FAAP100, FAAP20, FADS3, FAM149A, FAM193B, FAM219A, FAM50A, FASTK, FASTKD4, FAT1, FBF1, FBRS, FBRSL1, FBXL19, FBXL20,
FBXL5, FBXL6, FBXO46, FBXW5, FCHSD1, FCSK, FDX2, FES, FGF3, FHIP2B, FHOD1, FIZ1, FKBP2, FKBP8, FLAD1, FLII, FLOT1, FOS, FOXJ2, FOXK2, FRMD8, FUCA1, FYRD1, FZR1, GABRB2,
GAK, GALE, GAS6, GATA2, GATA4, GBA2, GCAT, GCNT3, GDI1, GDNF, GFRA3, GGA1, GGA3, GGT7, GIT1, GK, GLI4, GMEB2, GMPPA, GMPPB, GNS, GOLGA3, GPAT4, GPC2, GPD1L,
GPR137, GPR20, GPR37, GPS2, GPSM1, GRAMD1A, GRID1, GRIPAP1, GRK2, GRTP1, GSDMD, GSE1, GSK3A, GTF2H4, GTF3C5, GTPBP2, GTPBP6, GUK1, HADH, HAGHL, HAUS5, HAUS7, HDAC7, HECTD1, HELT,
HES4, HGS, HINFP, HLA-F, HMG20B, HMGXB3, HNRNPD, HNRNPF, HNRNPK, HNRNPL, HOMER3, HPS1, HRAS, HS3ST6, HSD17B12, HSDL2, HSF1, HSPA8, HSPBP1, HTRA2, HYAL1, IARS2, ID2, IDH3B, IDUA,
IFRD2, IFT43, IGHMBP2, IKBKB, IKBKG, IL12RB2, IL17RC, ILF3, ILKAP, IMPDH1, INAFM1, INAVA, INF2, INIP, INPP5E, INPPL1, INTS1, INTS11, INTS15, INTS3, INTS6, IQGAP1, IRF3, IRF7, IRF9,
IRX4, ISY1, ISYNA1, ITFG1, JMJD6, JPH3, JPT1, JTB, KAT2A, KAT8, KATNB1, KCNJ11, KCNQ2, KCNQ4, KCTD13, KDF1, KDM2B, KDM5C, KDM6B, KIAA1671, KIFBP, KIFC3, KLC1, KLC2, KLF4,
KLHDC4, KLHL17, KLHL9, KMT2B, KMT2C, KPNA1, KPNB1, KPTN, KRABD3, KREMEN2, KRI1, KRIT1, KSR1, KXD1, LAMA5, LAMC1, LAMP2, LAMTOR3, LCOR, LEMD2, LENG8, LIME1, LIMS1, LMF2, LOXHD1,
LRP12, LRP5L, LRRC19, LRRC4B, LRWD1, LSM7, LTAP1, LUC7L, LYG1, LYPLA2, LZTR1, LZTS2, MAD2L2, MAN1A2, MAN2C1, MAP2K2, MAP2K7, MAP3K10, MAP3K11, MAP3K14, MAP7D1, MAPK1, MAPK11, MAPK8IP3, MARCHF9,
MARK2, MARK3, MARK4, MAST2, MBD1, MBD3, MBD5, MBOAT7, MCRIP1, MCRIP2, MEAF6, MED15, MED24, MED9, MEF2B, MEIS2, MEN1, METTL22, METTL26, MFSD12, MGAT3, MGAT5B, MIB2, MICALL2, MIER2,
MIGA2, MIIP, MINK1, MLKL, MLLT1, MMGT1, MMS19, MMUT, MOB2, MOB3C, MOGS, MOV10, MPP2, MPRIP, MRGBP, MRGPRF, MRNIP, MROH1, MRPL12, MRPL14, MRPL28, MRPL38, MRPL52, MRTFA, MTA1,
MTA3, MTCH1, MTDH, MTERF2, MTG1, MTX1, MUS81, MUTYH, MVD, MXD3, MYLK, MYO18A, MYO9B, MYPOP, MZF1, NAA10, NAA60, NACAD, NADK, NADSYN1, NARF, NAT9, NAXD, NCAPH2, NCKAP5L,
NCLN, NCOA4, NDOR1, NDUFA11, NDUFA13, NDUFB8, NDUFS1, NDUFS7, NDUFV1, NEFM, NELFA, NELFB, NELFCD, NELFE, NET1, NEURL4, NEUROD2, NFATC4, NFKB2, NFKBID, NHSL3, NIPA1, NOC4L, NOL12, NOP2,
NOSIP, NOVA2, NPEPL1, NPHP4, NPIPA3, NPIPB3, NPIPB4, NPIPB5, NPIPB6, NPIPB9, NPRL2, NPRL3, NPTX1, NR2E1, NREP, NRF1, NSD1, NSMF, NSUN5, NT5C, NT5DC1, NUBP2, NUP188, NUTF2, NYNRIN,
OAZ1, ODF2, OGFR, OLFM2, ORC4, OSBPL2, OTUB1, OTUD5, OXCT1, P2RY11, P3H1, PABPN1, PACS2, PAFAH1B1, PAFAH1B2, PAK1, PANK4, PARP10, PAXX, PBX3, PCBP4, PCCA, PCED1A, PCGF1, PCGF2,
PCNX3, PCYOX1, PDCD1, PDE9A, PDLIM3, PELP1, PEX19, PFDN6, PFKL, PGAM5, PGRMC1, PGS1, PHETA1, PHF1, PHF3, PHKG2, PHRF1, PHYHD1, PI4K2A, PI4KB, PICK1, PIDD1, PIEZO1, PIGK, PIGQ,
PIH1D1, PIM3, PIP4P1, PIP5K1C, PISD, PITPNM1, PITPNM2, PJA2, PKN3, PLCB3, PLCG1, PLD2, PLEKHB1, PLEKHG2, PLEKHM2, PLEKHN1, PLOD3, PLPP2, PLPPR2, PLPPR3, PLTP, PLXNB2, PMF1, PML, PMPCA,
PNKP, PNPLA6, PODXL, POFUT2, POLD1, POLE, POLE4, POLG, POLM, POLR2A, POLR2H, POLRMT, POMGNT1, PPARD, PPM1A, PPP1R12C, PPP1R14B, PPP1R35, PPP1R37, PPP1R9B, PPP2R2D, PPP2R3A, PPP2R5B, PPP2R5C, PPP6R1,
PPP6R2, PQBP1, PRAME, PRCC, PRDM15, PRICKLE3, PRKACA, PRKD2, PRKRIP1, PRMT1, PRPF31, PRR14, PRR5, PTBP1, PTCD1, PTDSS2, PTGIS, PTOV1, PTPA, PTPN23, PTPRG, PTPRR, PUS1, PUSL1, PXMP2,
PXN, QTRT1, R3HDM4, RAB11B, RAB24, RAB4B, RABEP2, RABGGTA, RABL6, RAF1, RALGDS, RALY, RANBP3, RAP1GAP, RASSF1, RBCK1, RBM10, RBM19, RBM34, RBM4, RBM42, RBM6, RCE1, RCOR3, REC8,
REEP5, RELA, RELL2, REV1, REX1BD, REXO1, RFNG, RFX7, RFXANK, RGN, RHBDD3, RHBDF1, RHBDF2, RHOC, RHOT2, RHPN1, RIN1, RING1, RIPOR1, RMI1, RNASEK, RNF114, RNF126, RNF166, RNF167,
RNF207, RNF208, RNF212, RNF215, RNF220, RNF41, RNPS1, ROR1, RPL18, RPLP1, RPS19, RPS19BP1, RPS6KB2, RPS9, RRP1, RRP8, RSAD1, RTEL1-TNFRSF6B, RTL8C, RTN3, RTN4, RUBCN, RUMY2, RUMY3, RUMY4,
RUSC2, S100A2, SAC3D1, SAFB, SAFB2, SAMD1, SAMD4B, SAP30BP, SARNP, SART1, SBF1, SBNO2, SC5D, SCAF4, SCAMP4, SCLY, SCN4B, SCO2, SCP2, SCRIB, SCRT1, SCUBE3, SDK2, SDR39U1, SECISBP2L,
SELENOH, SENP7, SERINC1, SETDB1, SF1, SF3A2, SFI1, SFSWAP, SGSM2, SGSM3, SGTA, SH2B2, SH3BGRL, SH3BP1, SH3GL1, SHARPIN, SHB, SHFL, SHOC2, SHOX2, SIN3B, SIPA1, SIRT6, SIRT7, SIT1,
SKIC2, SKIL, SLC12A7, SLC17A7, SLC19A1, SLC25A28, SLC25A37, SLC25A39, SLC26A6, SLC29A4, SLC2A6, SLC30A1, SLC30A9, SLC34A3, SLC35H1, SLC39A13, SLC44A2, SLC4A2, SLC66A1, SLC66A2, SLC68A1, SLC6A8, SLC71A1, SLC75A1, SMAD2,
SMG5, SMG9, SMIM17, SMIM29, SMPD2, SMPD4, SMTN, SNAP29, SNAP47, SNAPC4, SNN, SNRPA, SNX2, SP3, SPACA6, SPATA31A6, SPATA31E1, SPG7, SPHK1, SPINDOC, SPMIP5, SPOUT1, SPPL2B, SPRY2, SRC,
SRCIN1, SRGAP2C, SRPK2, SRRM2, SRRT, SRSF4, SSBP4, SSNA1, ST8SIA5, STARD3, STAU2, STK11, STK11IP, STK25, STRN4, STUM, STX10, STX18, STX1A, STX4, STX5, SUCLA2, SUCLG2, SUPT5H, SVOPL,
SYMPK, SYNDIG1L, SYNE1, SYNGR3, SYPL1, SYVN1, TAF10, TAF1C, TAFAZZIN, TAOK2, TAPBP, TATDN2, TAX1BP1, TBC1D10A, TBC1D10B, TBC1D20, TBC1D22B, TBCB, TBCD, TBKBP1, TCAF2, TCEA2, TCF25, TCF3, TCIRG1,
TCOF1, TELO2, TENT4A, TEPSIN, TESK1, TFDP1, TFEB, TFPT, THBS3, THOC6, THOP1, TIMM44, TJAP1, TLCD3B, TM9SF2, TMBIM6, TMEM132A, TMEM150A, TMEM161A, TMEM214, TMEM222, TMEM234, TMEM245, TMEM256-PLSCR3, TMEM259,
TMEM39B, TMEM59, TMEM63B, TMEM63C, TMEM81, TMEM86B, TMEM94, TMUB1, TMX4, TNFRSF14, TNIP2, TNK2, TOB1, TP53I13, TPD52L2, TPRA1, TPT1, TRABD, TRAF1, TRAF2, TRAM1L1, TRERF1, TRIM11, TRIM13, TRIM27,
TRIM28, TRIM3, TRIM6, TRIM6-TRIM34, TRIM62, TRIP10, TRMT1, TRMT2A, TRMT61A, TRMU, TRPC4, TRPC4AP, TRPS1, TSC22D4, TSEN54, TSHZ3, TSPYL1, TSSC4, TTLL4, TUBB3, TUBGCP2, TUBGCP6, TVP23A, TYK2, U2AF1,
U2AF1L4, U2AF2, UBA2, UBALD1, UBAP1, UBAP2L, UBB, UBE2D3, UBE2J2, UBE2K, UBQLN4, UBXN1, UCKL1, UFD1, UIMC1, UNC119, UNK, UPF1, UPRT, UQCRC2, URGCP, URGCP-MRPS24, USE1, USF1, USF2,
USP20, USP21, USP35, USP39, USP9X, UST, VIRMA, VOPP1, VPS16, VPS28, VPS35, VPS37C, VPS4A, VPS9D1, VSTM2B, WASHC5, WDR13, WDR45, WDR45B, WDR54, WDR59, WHAMM, WHR1, WIZ, WRAP73,
WRNIP1, WWP2, XAB2, XKR7, XPO1, XRCC3, YAF2, YJU2B, ZBTB18, ZBTB4, ZBTB48, ZBTB7A, ZC3H18, ZC3H3, ZDHHC16, ZDHHC8, ZFAND2B, ZFHX2, ZFYVE27, ZGPAT, ZMIZ2, ZMYM1, ZMYND19, ZNF135, ZNF274,
ZNF276, ZNF316, ZNF335, ZNF394, ZNF414, ZNF511, ZNF512B, ZNF513, ZNF516, ZNF57, ZNF579, ZNF598, ZNF653, ZNF672, ZNF692, ZNF740, ZNF76, ZNF787, ZNF821, ZNHIT1, ZNRF1, ZSWIM4, ZZEF1

Transcription factor: ZBTB17 (zinc finger and BTB domain containing 17)
